Organism: Canis lupus familiaris
Source: Gene Ontology annotations
Aspect: molecular function
Evidence codes: IEA electronic annotation

Genes annotated directly (2):
- HPD (4-hydroxyphenylpyruvate dioxygenase): enables, IEA
- HPDL (4-hydroxyphenylpyruvate dioxygenase like): enables, IEA

Further genes annotated to more specific terms (23):
CDO1, MIOX, ADI1, HGD, ALOX15, PTGS1, TDO2, ALOX12B, ADO, BCO2, IDO1, ALOX15B, BCO1, ETHE1, ALOXE3, RPE65, PTGS2, IDO2, LOC119871841, ALOX12, PIR, HAAO, ALOX5

GO term: oxidoreductase activity, acting on single donors with incorporation of molecular oxygen
Catalysis of an oxidation-reduction (redox) reaction in which hydrogen or electrons are transferred from one donor, and molecular oxygen is incorporated into a donor.
Identifier: GO:0016701
Parent terms: is a oxidoreductase activity
Child terms with annotated genes: oxidoreductase activity, acting on single donors with incorporation of molecular oxygen, incorporation of two atoms of oxygen (24); inositol oxygenase activity (1)
